MSN1 (Msn1p)
Saccharomyces cerevisiae, TFLink, small- and large-scale evidence

Targets (255):
ACK1, ADE13, AGA2, AGP1, AKR2, ALT1, APM1, APP1, ARA1, ARB1, ARC1, ARI1, ARO9, ARP2, ARP7, ATP12, BDF1, BFR1, BMH2, BOL3, BOS1, BUD19, BUD28, BUD31, BZZ1,
CAP1, CGR1, CIN4, CMP2, COX7, CSN9, CTT1, CUR1, CUS2, CYK3, DCN1, DCP1, DDR48, DED81, DFG5, DIB1, DIF1, DMA2, DPS1, DSK2, ECM3, ERD2, ERG12, ERG5, ERO1,
FAS1, FAT1, FCF2, FES1, FLO1, FLO11, FMP23, FRS2, FUI1, FUR1, FUR4, FYV5, FYV7, GAL1, GAL10, GAS3, GAS5, GAT1, GCR1, GDT1, GLN1, GLO1, GLY1, GPD1, GPP2,
GPT2, GRE3, GYP6, HHF1, HIS7, HMS2, HO, HSC82, HSP12, HSP82, HXT14, HXT9, ICT1, IES6, IMA4, IPT1, IRA1, IRC15, JEM1, JLP2, KAE1, KAR5, KCC4, KDX1, KRE6,
LAM1, LCB5, LCL2, LOC1, LSM5, MCH4, MCT1, MDE1, MDJ1, MFA1, MIT1, MLP1, MNN4, MRPL39, MSB2, MSN1, MSN2, MUS81, NAT1, NCA2, NIP7, NIT3, NNK1, NOP10, NPC2,
OAC1, OCA5, OPY1, OTU1, PCL1, PDR17, PDR18, PEP7, PEX10, PGS1, PHM6, PHM8, PHO11, PHO12, PHO5, PHR1, PIB2, PIN4, PMP1, POP5, POP6, PRB1, PRE7, PRS2, PTP1,
QCR6, RHO3, RIB4, RIM9, RIO1, RPI1, RPL14A, RPL19A, RPL19B, RPL1B, RPL22A, RPL22B, RPL23A, RPL23B, RPL26A, RPL26B, RPL27A, RPL33A, RPL33B, RPL35B, RPL36A, RPL37A, RPL37B, RPL40A, RPL40B,
RPL42A, RPL43B, RPP1A, RPP1B, RPP2B, RPS10A, RPS11B, RPS13, RPS14A, RPS1A, RPS21A, RPS22A, RPS23B, RPS27A, RPS27B, RPS28B, RPS29A, RPS29B, RPS3, RPS30A, RPS4A, RPS6B, RPS8A, RRT6, RSC1,
RSF2, RTS3, SAC6, SBH2, SCL1, SCY1, SED1, SFI1, SGD1, SGS1, SHE2, SHP1, SIC1, SIS1, SKS1, SMD3, SNA2, SNU13, SPC2, SPL2, SRV2, SSS1, SWI1, TDH1, TGS1,
TIF34, TIM11, TIP1, TIP20, TMA7, TMN2, TOA1, TOM7, TPS1, TRX1, TRX2, TUB3, TUS1, TYE7, UBP5, UGP1, URA1, URA2, URA4, UTP22, VAM6, VMA9, VPS1, VPS53, VTC1,
WHI2, WSC4, YCK1, YDJ1, YRF1-5
